tuberal nucleus
Mus musculus (genes given as human orthologs), Harmonizome dataset Allen Brain Atlas Adult Mouse Brain Tissue Gene Expression Profiles

Set type: tissue
Association: gene-tissue associations by differential expression of gene across tissues
Measurement: gene expression by in situ hybridization

High expression (1644):
HNRNPM, MARS1, SNX3, CNPY4, BRD1, GPR62, FOXM1, SETX, C10orf71, WNT6, SLX4, TNPO3, CORO1C, GALR1, LCOR, KLK3, PRMT6, RSRC1, LRRN4CL, TYK2, PGR, HIRIP3, PCTP, ENTPD6, ADISSP,
ZSCAN10, ZC2HC1B, ANGEL2, ACCS, SET, LHFPL4, SLC2A4, NICN1, ANKRD29, PCDHB14, MAPK12, OXNAD1, KICS2, FAM162A, SOCS2, TRAPPC2, DCBLD1, RHBDD2, USP15, TCEAL6, TEFM, ARHGAP35, XPC, CHD4, TFAP2C,
EXOSC5, GPRASP3, SLC30A5, TEX28, UBE2L6, U2AF2, MAIP1, TIMCC, NCF4, KCNV2, SPACA4, TMEM208, DDX39B, MATR3, MAPK8IP3, RFC4, UNG, ARHGAP21, ZDHHC20, PTDSS2, PCSK1N, LSM10, ARPC1A, DHX57, NIT2,
OBSCN, SDHAF2, TXNDC11, TET2, DENND10, EPN2, FEZF1, RFX1, MKNK1, TICRR, TIMM50, ALOX12B, PLEKHA8, DRC4, MYO1F, ZNF276, SOFU1, RBM4, SRMS, RPS28, UCKL1, SLC30A2, SETD1A, KAT8, AFF4,
SENP6, TDRD3, TOX4, PCDH17, PJA1, DDX49, PHTF2, MYH14, P3H4, LRRC45, RNPS1, GPR35, PLCD1, IMPG1, LIME1, CLDN22, MAJIN, AXL, RGS7, MRPL24, SLC35A3, DPYD, MAPKAPK5, IPO4, FOXJ3,
MIER2, TBC1D10A, CCDC181, IGF2BP1, XXYLT1, MGAT1, TAF1A, UQCRQ, MATCAP2, EIF3M, TMEM161B, CDC73, PM20D1, AVPR1A, RECQL5, OR4M1, LIN9, PDIA2, EBP, JAG2, CTNS, KCNMB1, VAT1, ACSS1, ABCG2,
MTTP, DNASE2, GGA2, ADAMTS8, LANCL1, RGS3, FIBP, XPO6, NECTIN2, ARHGDIG, CINP, SLC16A14, GRINA, RGP1, TUBG2, PCDHB2, TMED4, METTL21A, MCMDC2, UBL4B, RNF138, KIF18A, TRMT11, GDPGP1, TOR1A,
ADCY7, ITFG1, ANAPC4, GPN2, POLR2C, SECISBP2, SLC26A6, ZNF354A, FANK1, DPM3, NCSTN, MBNL3, HEMGN, RPS26, CASTOR1, DDI2, LRRC40, FAM53A, KRT73, TMEM186, USP16, KIF17, CPT1B, RAD51AP1, EBNA1BP2,
NOC2L, C12orf56, PRR5, SLAMF7, CCSER1, FASTKD5, CD3G, ARMC8, RIPK3, BATF3, OSTC, RBM17, ZNF275, IFIT1B, DAPK2, KERA, ATXN10, VTI1B, CCDC6, COL2A1, MORN1, CLRN3, SLC1A4, CXCL17, ETFDH,
HCK, DEPDC7, C2orf76, USP1, PAFAH1B2, ASF1B, TP53BP1, ALDH1L1, PNMT, LSG1, NRSN2, BTLA, AEBP2, TIMM10B, CSPG4, COMMD3-BMI1, RPS23, GARIN1B, NOP56, ZFP64, CADM1, KIN, SSPN, HYAL1, TMED3,
OR8I2, TMEM60, EIF3I, EYA4, PEBP4, KLHL5, CARD11, FAM32A, LTB4R, MYOF, SFPQ, SNU13, TNRC6A, AGPAT5, ZFYVE1, KIAA0930, UCK2, RHOF, VWA2, C8orf33, HOOK3, LIAS, CAV1, INSL5, CCDC138,
AP4M1, ARL10, ETS2, IL17RB, MTPN, TOR4A, CETN3, TRIM39, BCL3, FAM114A2, RSU1, TEPSIN, TM9SF1, TMEM38B, TXNL4B, S100A14, MTF1, ARG1, SSBP4, CDK18, FASLG, APPBP2, CRP, MLC1, RALGDS,
BPIFB1, TMEM59L, HEATR1, SPATA4, TMPRSS11D, CIAO3, ARFIP2, MBD6, UGT1A3, CXCL13, FGL1, SLAMF9, ELK4, C17orf58, VILL, GSTM4, TAOK3, MRPS5, DLX1, BIK, F3, E2F1, MRPL36, CRIPTO, SLC34A2,
DSCC1, IDNK, FOXS1, DDX5, TLR6, SNX11, TNK1, THAP2, B4GALT6, FBXL5, FAM78A, SST, BPIFA1, CTDSPL2, TRIM28, ACVR1C, VMA22, RPS16, FAM199X, UBE2Q2, TRIP4, SESN2, CLTA, TMEM218, SMIM14,
SLC26A8, SPMIP5, CALML5, TOM1, B3GNT4, HAO1, TMA16, EPCIP, ARL2BP, RAB23, ALKBH3, CACNG4, PCDHGA12, TRAPPC6B, NYNRIN, PPCDC, ERLIN2, NUP58, CCNB1, ARHGAP36, PSMG3, PHKA1, CBR1, SEZ6L, ZNF618,
FLOT2, NAGS, MICAL3, ARL6, PACRGL, RALGPS2, AMDHD2, NKG7, PCCA, CHAD, ING4, FAIM2, DUSP26, TXNDC5, CHD2, ADPRH, ARID4A, ISCA1, EMC6, TFAP2D, B3GALNT1, HAUS8, PCBD1, FBXL8, NUPR1,
PUM3, TSLP, PTPN23, FSHB, SMARCE1, S100A8, RARS1, PKHD1, SIX1, MARCO, RAC3, TRIM25, SSR3, ABCC9, PNCK, MORN4, PAK3, LAMC1, STK11IP, RASSF1, MAGEB16, HDGF, PDZRN4, TRIR, TAS1R2,
TOP3B, ABHD14B, HORMAD1, CD2AP, LCK, WDPCP, PCF11, AP1S1, RAD51B, FGG, ZNF263, CBX5, FBXL20, LMAN2L, MTMR10, BMP15, OPRL1, ISYNA1, STAT5B, MKLN1, RIOK1, HSF2, ATF3, BNIP2, HAT1,
SLC66A2, MPO, GULP1, NUBP2, C22orf23, NXF1, BORCS7, TPPP3, SLC5A2, RTP2, TSGA10, TRIM63, HMG20B, CCDC70, NPY1R, AKAP3, CIAO1, TCEA2, RNASE4, DCAF12L2, GAS1, ACTN2, PCBD2, NUB1, PHC3,
BAZ2A, IFNG, ASF1A, MYCBP2, IL18BP, MORF4L2, GK2, PNN, SLC6A11, CARNS1, PNLIP, DOK3, LSM2, METTL2A, TRAFD1, ALDH9A1, TYR, ISG15, EIF3A, NAA80, COX7A2, B4GALT3, FAM47A, DAXX, PLSCR4,
PICALM, SRBD1, HSPA4, ATG7, HAUS4, GRHL1, TAF6L, TMOD3, ATRAID, UBL5, FBXL4, REPS1, GRAP2, TXN2, CSRP3, DND1, ZNF672, SCYL1, MOSMO, CEACAM1, EMCN, NEB, ARHGAP17, VPS37C, GABRB1,
ZFAND3, HGFAC, SLITRK1, DCAF7, TBXAS1, RTL8B, EFCAB7, CAV3, TMEM205, ACOXL, GTF2A2, NLRX1, ADGRG2, ZBTB24, TBCE, TMTC1, PARM1, ADAMTS18, MFSD6L, HOXC6, FRG1, PADI6, KASH5, PLSCR1, MARVELD2,
TNFSF14, ASB5, CD96, MRPS11, MAPKAP1, LRRC10, GLE1, GALNS, SUB1, WASHC1, CSPG5, FARS2, MATN1, RBBP9, SARDH, NR4A2, PSMD8, PDZK1IP1, TMEM248, GSTA3, SPMIP3, CMSS1, FBXO4, PSMD4, RBPMS2,
GOLT1B, SERPIND1, ZC3HC1, ZFP36, OMA1, STAMBPL1, SECTM1, LGALS9B, TRAF7, LAT, GNGT2, HDGFL3, PCID2, CLEC7A, METTL18, PGM2, FAM219B, LGALS2, PDIK1L, PRND, NADSYN1, TMEM144, ADCK5, STN1, ZFYVE27,
CFAP58, KMT2B, MAPT, RBM11, SLC35E1, CEP68, CASP7, FUBP3, HPCAL4, SLC6A20, GTF2H1, NIPSNAP3A, PANX3, TNFRSF11B, IGF2BP3, ASGR2, ADAT2, KIF15, LRRD1, NCOA3, GLIS1, LIG1, BRD3, NFATC2IP, CACUL1,
AKR1B10, WHRN, ARPC1B, SLC7A6, PRKAG2, SYAP1, CDC14A, PEX12, TMC6, ISL1, KIF24, DDX50, MEGF8, SOST, MED27, NEMP1, PHF23, ALOX12, TIPE1, TEX46, G3BP2, CYP1B1, TRIM50, G3BP1, PELI2,
URGCP, POLD2, SORCS3, FNDC3A, DCAF13, ZFAND2A, PHOSPHO2, L3MBTL1, PRKAR2B, LARS2, EIF4A3, FABP12, MST1, D2HGDH, CLDN10, NLE1, CCN5, GRM8, SCARA5, TBX19, COMMD10, TAF4, DMTF1, TGFBR1, IL13RA1,
DHFR, GPC2, RPS21, HMOX2, WDR59, HABP4, GATA6, PRKAR1A, GALNT11, PWP1, ARHGAP22, RNF133, CAV2, KRT7, HEATR6, CEACAM20, IL17RD, SLC35F6, WDR31, GPR85, SLC5A3, TAPBP, BCAT2, FCGR2A, VPS11,
CD209, TMEM121, GGCX, MCM4, KDF1, CHIA, RTN4RL1, SNTG2, CYP4F22, SCG5, UNC119, CLEC10A, ZNF334, RETSAT, SESN3, ACP2, HARS2, AGL, MAGOHB, POLE2, FKBP3, NPHS2, STAG1, CPA1, CSNK1E,
TBX22, GLOD5, ZNF426, TCAF1, VWA5A, PPAN, GPR84, PCDHB12, ITGB5, APOC4, TUB, CD1D, SIL1, KCNIP1, CREG2, DCPH1, EPYC, EP300, VPS53, ARID3A, DDIT4L, ANO1, LIN28B, CPSF3, LRRC58,
RXRB, CPN1, SPEM2, ZC3H12D, SLITRK5, MANSC1, ZNF182, CALB1, POLR1F, ADAMTS2, DERA, ARR3, DVL1, VSIG1, PAN3, GLB1L2, HTR3B, TMEM106A, GTF2A1L, NHP2, PTS, GPR34, TMEM245, ADI1, RSPH4A,
CFAP410, ARL8A, ASPDH, EIF3B, MID1, CD53, RABEP2, SPATA9, SSH1, MAP3K8, FNIP2, DNAJC16, PGBDF, CPNE3, CDK5RAP3, SLC36A4, DDX55, MIOX, FABP3, PPP4C, APOA1, FZD2, ERP29, CMTM3, MELTF,
PEX7, UGT2B28, TRARG1, SMO, RHPN1, VTN, NR2E3, ZNF623, ERP44, CAAP1, TPP1, RBL1, MOGAT1, GTPBP10, GPC6, PPIH, CELSR3, RHBDL1, TAF9, LRRC25, INPP5D, SFXN2, SOX4, AMACR, CLDN6,
PRKN, LRRC42, MCPH1, ADTRP, NTN4, ADCY6, VN1R4, PSMG2, RIN2, MRPS18B, PNMA2, ADGRL2, FAM228A, PAPOLA, RAX, HLA-DQA1, TRIM6, SHISA2, CRYZL1, CSN2, BHLHE23, PLA2G2C, TRIM24, EPO, MRI1,
EAF2, JAG1, GBA1, TRIM6-TRIM34, CST7, CFAP418, SHOC2, ZBTB12, STARD7, SGSM1, DNAJC11, PAPSS1, KIF12, ERI2, CDHR5, NAT8, NELFE, NCK2, BCL2L10, RFC3, SPIC, FBP1, CMBL, GCNT1, ZNF518A,
WBP2NL, NOL11, OR56A4, DHRS7C, ESCO2, PSMB10, MIB2, TXNRD3, FGD6, FOXB1, MAGED2, GNAS, INMT, PDE4B, CD200, RCC1, CRABP2, HES7, MCM5, GTF3A, C1orf35, SERP1, KCNJ8, MC4R, SCGB3A1,
P3H1, IFT43, TMEM88, LZTS3, TRHDE, MEF2B, RASGRF1, MEIOC, RPS24, DSE, MYO1C, ATG10, TIPRL, PECR, ARL6IP1, DPF1, KATNBL1, PKP1, TOP3A, RNF180, CHAC2, TMEM128, PRCC, ACTL7B, ACER3,
APOOL, FMO1, EDN3, DDHD1, DCAF17, TSR3, NUDCD2, SRSF3, NDUFS3, FAM149B1, DEFB116, GRHPR, CERS5, PDGFRB, ZBTB49, RFX2, MINDY4, MTSS2, AGBL1, PFDN5, ESRP2, ACTL6B, CIMIP6, TRERF1, KLK12,
CDX1, C16orf86, RESP18, TMEM120B, STAT3, FCHO2, KIAA0040, NDUFV3, AIMP2, POMC, FBXL13, STX12, VDR, IDO2, LRIT1, SPEF1, CISD2, C1orf198, CHPT1, CYSRT1, RPS15, ZNF2, ATF6, ABCB7, PDK3,
ITGAL, USP50, SHROOM1, GPR156, CLCC1, ITGA10, GABRQ, TBC1D21, PLA2G15, GSTP1, CCDC77, RBM12B, GAST, PAX9, MSRB2, GNL2, RABL2A, SMPD2, PPM1G, PDE6A, CHGA, BET1, EVA1A, ZNF518B, HIP1,
ELF3, GP9, NDUFA12, TTLL9, PABPC4, FOLR2, POLR2B, MED12L, THNSL2, HOXD10, FAM20A, EIF4A1, LMNA, SLC25A12, RGMB, MOSPD1, CYP1A1, MCM3, ERN1, ANXA13, LARP7, TNFAIP8, EMP3, BAX, PRG3,
ADAM21, C11orf24, KMT5C, TERT, ZC3H8, CD79A, CD247, KTI12, CIZ1, NFIL3, GP6, GRAMD1A, LOX, MAP2K1, ERBB2, BPGM, TSPAN17, BANF2, SPECC1L, NATD1, PEG10, BOP1, COL5A2, SH3BP1, HDC,
HES5, DDOST, MPZL2, PLXNB2, HACL1, MACC1, QPCT, INTS9, MOB3B, BTD, USP27X, ENTR1, SERPINA1, SPAG1, KCTD5, RUNDC1, SIGIRR, CWC15, POLR3E, ECE1, SPON2, SLC19A2, PES1, LYRM9, CEBPG,
TMEM53, RTL4, AP1G1, GPN3, CUL7, IL36B, SLC22A13, A1CF, MYG1, RNF170, PIGL, CCNB3, JADE1, CIMIP2B, PTPRO, FAHD1, NFYC, RNF135, ILKAP, MMP7, TADA2A, RPL6, AQP9, GAN, FAIM,
COLEC11, MPG, ROS1, DSC3, SLC39A8, DNM2, SLC5A11, CYP26A1, VSIR, AAAS, FBXO2, GPR37L1, DISP3, RCOR2, PKIG, ABCC12, CTSB, MACROH2A1, EDARADD, DUSP19, SEC16A, ADCYAP1, FZD1, RPL37A, SUSD1,
NLRP5, TNFSF4, PILRA, SSUH2, XRCC4, MEGF6, PSAP, FBXO8, RSAD1, PARP14, AP3B1, RNF130, ATP13A4, CFAP68, IL17F, SLC49A4, CCS, SLC4A1, CDK4, ME2, CMTM8, MAFK, CREB3L1, WBP1, CCNB2,
TNFRSF21, KHDRBS2, CDC6, LRRC8D, ELK1, NANOG, XPNPEP1, ARHGAP24, ZFYVE19, SLC25A24, SPATA16, TCEAL7, TASP1, EFCAB11, IL34, LYZ, MDFI, CASP8, SCAMP3, SLC17A2, ZSWIM3, GFRA3, RCAN1, NUF2, OTUD6B,
ZAN, TATDN1, PRSS50, SBNO2, CRYZ, SDCBP, MRNIP, TBXT, DERL2, SEMA5A, TMEM219, LCN8, THAP7, FAM178B, FXYD5, SH3KBP1, LOC101929327, VCPKMT, CRISPLD2, SCN11A, IL22RA1, GPAT2, RAB17, PPP1R13B, THAP1,
CEP41, ADPRM, DNAJB12, MTRF1L, RPL12, MAGEL2, NTSR1, PARVG, AUP1, ADH7, ZBTB7B, HNRNPD, MCM2, RPL5, ATP6V0A4, BMP4, DET1, BARHL2, CIMAP1D, SARNP, NOL8, ALDH1A1, ZNG1A, PSKH1, SPPL3,
ABHD16A, AARSD1, LYG2, EVL, NKIRAS2, ZBTB11, DCXR, RTCB, N4BP2L2, GGT1, MED7, KCNC4, GALNT4, NARF, MEPCE, NPFF, DNAAF5, DRAM2, KDM5D, ZNF35, CFD, SERPINF2, CELA2A, DHRS11, PCDHGA6,
AADAC, VWCE, NR5A1, MCEE, NDUFB10, DKK4, CCL2, SPATA19, REG4, SPRTN, OASL, CD4, TMEM125, BMX, TRIM27, RNASE10, EIPR1, PIK3C2G, SPOCK1, LRRC61, CIDEB, MOGAT2, UBE2D3, CD164L2, TFCP2,
KNG1, FAM89B, DSG1, CYP11A1, SIGLECL1, LAIR1, RBBP8, MCAT, BSX, CUL4B, LIN37, CYYR1, WBP4, CHAF1A, DRAM1, RERE, EGFL6, STRIP1, FIBIN, C11orf65, STIM1, MMP3, NR1H3, ZCCHC12, LEFTY1,
COL16A1, NINJ2, RPE65, DENND1C, CD302, SLC11A2, PAGR1, SDCBP2, FBXW10, IRF4, ERMAP, C16orf96, KLHL20, LMCD1, WNT1, PELI1, EARS2, RPL8, GPS2, RNF139, EMC3, POP1, MYL1, MIXL1, CRYGS,
DMRT1, UPK3B, SMG5, CDH13, SYCN, FCRL5, HPSE, MLPH, EXO5, IL2RG, PLEKHF1, PTBP1, OTP, ZSWIM5, TMEM160, ETFBKMT, SEC61B, BTBD7, TNFRSF17, BAZ1B, PMS1, TREX1, SFRP1, DTWD1, PAQR3,
CLCF1, ENTPD1, PLXNC1, ENOX2, SLC28A2, DNAH1, TAPBPL, CCT7, CANX, COQ7, CHMP4C, CCDC106, VNN1, CFAP52, AR, OR6F1, VAC14, LRRC47, SELL, PCYOX1, APC, GHRHR, ZNF277, CD320, PDIA5,
MT-ND3, TMEM253, RIDA, RALBP1, POLR3C, MAEL, IL2RA, ARSA, PWWP3B, HOOK2, TAF1D, POU2AF1, PELO, RPH3AL, RPP21, DNAJC24, RBM12, BEGAIN, RBM47, SLC25A32, LSM14A, ARL5A, RAB27B, LAT2, ESYT3,
TRPM1, TAS2R14, PHF2, NUDT18, STYXL1, GTF2IRD1, KDM8, PRM3, SSR4, AGRP, PLIN5, NMUR1, ASCC2, PFAS, TRMT6, EFNA3, IL17B, SEPHS2, SPRYD4, DPH6, METAP1D, CIRBP, OAZ2, ALDH18A1, EOMES,
ACADS, NUCB2, CMTR1, STAT1, TRIM68, C5orf46, IRF1, SLC61A1, CDH1, COG2, TNFRSF12A, LRPAP1, SRD5A1, TRMT1, EFNA5, MPIG6B, CCDC93, TENT5A, PPM1M, TUT1, RASSF6, TRMT2A, HINFP, ALDH2, AAR2,
ANKS3, ENG, RLBP1, MYO1A, TSPYL4, LMBR1, WDR6, SLC33A1, ZG16, EGF, LITAF, SEC31B, BSPRY, TMEM107, PRRG4, REC114, CKMT2, HERPUD2, UBQLN3, GMFB, RCN3, RIOK2, TMEM11, CYTIP, PGPEP1L,
NEU3, GFI1, ISY1-RAB43, USP11, SLC9A6, CSMD3, GALNT1, IAH1, EDEM1, CARF, MAPK6, TMEM176A, PFKL, STX11, RAPSN, CFAP161, OAS1, FXYD6, SEPTIN12, SLC25A17, INTS4, ZNF287, WIF1, RAB38, CORO1A,
ZBTB18, CMKLR2, ENKD1, ZNF189, RAB27A, USB1, FLNA, TATDN2, AGTR1, IFT27, AZIN1, GTF2F2, RNF121, N4BP2L1, ASB2, REEP3, RELL1, CCDC8, CD8B, CA3, C1orf146, CD86, RAB5B, RWDD2B, CIMAP1C,
TRANK1, ADAMTS9, EIF4A2, CELA1, C1orf56, NOP9, IFRD2, CYP4F2, MAP3K12, PXK, KRCC1, ZNF511, CFAP20, RPS13, RPS6KL1, PUDP, WDR77, SLC24A1, IFNGR2, GCAT, CRYBG2, OSGEP, DDX47, AMFR, GLMP,
CPNE6, RBMX2, GPR174, ASCL1, DYDC1, PSEN2, MMP1, HNF1B, GJA3, CFAP70, PIGF, CAPN9, KEL, PRKCZ, ARID1A, BTBD3, SH3YL1, ZFP42, ITLN1, CAVIN2, IWS1, EIF2B2, MFAP5, ZNF14, LENEP,
PLAGL1, CXCR2, SLC46A1, TEX11, SLC7A13, PKP2, MRGPRX2, ECSIT, PRSS42P, ACSM3, EPPK1, NSUN5, UBE3A, TGM6, DHX34, ZNF512B, DNAAF2, KIF4A, DMWD, STXBP6, METTL14, MACROD1, EGFLAM, PRELID3B, PSMD1,
OR10P1, PODXL2, GET3, PRPSAP2, PLEKHO2, RPL35, HSPA14, P2RY12, UPK1B, SHISA7, LCMT1, DEDD, COG3, ADRB2, MUC13, MTM1, TES, GALM, BRD8, IDI1, SLPI, CEP95, KCNN3, PDE3B, CREB3L3,
ARMC7, CDK15, WDSUB1, DHCR7, OLIG1, C2, GALK2, RP1, MTHFD2, CASS4, TMEM101, BCAN, FAM167B, MANSC4, C19orf81, BEX3, MAP3K1, STX19, UGT3A1
